Pathway: Tritoqualine H1-Antihistamine Action
Species: Homo sapiens
Database: SMPDB, Enrichment Map gene sets
Identifier: SMP0062895

Genes (8):
- GNAQ (G protein subunit alpha q)
- GNB1 (G protein subunit beta 1)
- GNG2 (G protein subunit gamma 2)
- HRH1 (histamine receptor H1)
- ITPR1 (inositol 1,4,5-trisphosphate receptor type 1)
- NFKB1 (nuclear factor kappa B subunit 1)
- PLCB1 (phospholipase C beta 1)
- PRKCB (protein kinase C beta)
